# hsa-miR-330-3p

Organism: Homo sapiens
Source: miRecords validated targets

Validated targets (1):
- E2F1 (E2F transcription factor 1): PMID 19597470
